GO Molecular Function Annotations 2015
Organism: Homo sapiens
Source: Harmonizome

alpha-glucosidase activity: AGL, GAA, GANAB, GANC, MGAM, SI
  Catalysis of the hydrolysis of terminal, non-reducing alpha-linked alpha-D-glucose residue with release of alpha-D-glucose. (Gene Ontology, GO_0090599)
phenylalanine-trna ligase activity: FARS2, FARSA, FARSB, FDXACB1, LRRC47
  Catalysis of the reaction: ATP + L-phenylalanine + tRNA(Phe) = AMP + diphosphate + L-phenylalanyl-tRNA(Phe). (Gene Ontology, GO_0004826)
methylglutaconyl-coa hydratase activity: AUH
  Catalysis of the reaction: (S)-3-hydroxy-3-methylglutaryl-CoA = trans-3-methylglutaconyl-CoA + H(2)O. (Gene Ontology, GO_0004490)
gmp synthase (glutamine-hydrolyzing) activity: GMPS
  Catalysis of the reaction: ATP + xanthosine 5'-phosphate + L-glutamine + H2O = AMP + diphosphate + GMP + L-glutamate. (Gene Ontology, GO_0003922)
sumo conjugating enzyme activity: UBE2I
  Isoenergetic transfer of SUMO from one protein to another via the reaction X-SUMO + Y -> Y-SUMO + X, where both the X-SUMO and Y-SUMO linkages are thioester bonds between the C-terminal amino acid of SUMO and a sulfhydryl side group of a cysteine residue. (Gene Ontology, GO_0061656)
sulfur dioxygenase activity: ETHE1
  Catalysis of the reaction: sulfur + O2 + H2O = sulfite. (Gene Ontology, GO_0050313)
alanine-oxo-acid transaminase activity: GPT, GPT2
  Catalysis of the reaction: L-alanine + a 2-oxo acid = pyruvate + an L-amino acid. (Gene Ontology, GO_0047635)
inositol-5-diphosphate-1,2,3,4,6-pentakisphosphate diphosphatase activity: NUDT10, NUDT11, NUDT3, NUDT4
  Catalysis of the reaction: inositol 5-diphosphate 1,2,3,4,6-pentakisphosphate + H2O = inositol 1,2,3,4,5,6-hexakisphosphate + phosphate + 2 H+. (Gene Ontology, GO_0052845)
diuretic hormone activity: NPPB
  The action characteristic of a diuretic hormone, any peptide hormone that, upon receptor binding, regulates water balance and fluid secretion. (Gene Ontology, GO_0008613)
trna dimethylallyltransferase activity: TRIT1
  Catalysis of the reaction: dimethylallyl diphosphate + tRNA = diphosphate + tRNA containing 6-dimethylallyladenosine. (Gene Ontology, GO_0052381)
purine nucleobase binding: APRT, PNP, PYGL
  Interacting selectively and non-covalently with a purine nucleobase, an organic nitrogenous base with a purine skeleton. (Gene Ontology, GO_0002060)
peptide-aspartate beta-dioxygenase activity: ASPH
  Catalysis of the reaction: peptide L-aspartate + 2-oxoglutarate + O2 = peptide 3-hydroxy-L-aspartate + succinate + CO2. (Gene Ontology, GO_0004597)
thyroxine 5'-deiodinase activity: DIO1, DIO2, DIO3
leukotriene-b4 20-monooxygenase activity: CYP4A11, CYP4F12, CYP4F2, CYP4F3
  Catalysis of the reaction: (6Z,8E,10E,14Z)-(5S,12R)-5,12-dihydroxyicosa-6,8,10,14-tetraenoate + NADPH + H+ + O2 = (6Z,8E,10E,14Z)-(5S,12R)-5,12,20-trihydroxyicosa-6,8,10,14-tetraenoate + NADP+ + H2O. (Gene Ontology, GO_0050051)
interleukin-13 receptor activity: IL13RA1
  Combining with interleukin-13 and transmitting the signal from one side of the membrane to the other to initiate a change in cell activity. (Gene Ontology, GO_0016515)
fumarate hydratase activity: FH
  Catalysis of the reaction: (S)-malate = fumarate + H(2)O. (Gene Ontology, GO_0004333)
deoxyribonuclease i activity: DICER1, DNASE1
  Catalysis of the endonucleolytic cleavage of DNA to 5'-phosphodinucleotide and 5'-phosphooligonucleotide end products. (Gene Ontology, GO_0004530)
1-acyl-2-lysophosphatidylserine acylhydrolase activity: ABHD3, PLAAT3
  Catalysis of the reaction: 1-acyl-2-lysophosphatidylserine + H2O = sn-glycerol-phosphoserine + a carboxylate. (Gene Ontology, GO_0052740)
glycosylphosphatidylinositol phospholipase d activity: GPLD1
  Catalysis of the reaction: glycoprotein phosphatidylinositol + H2O = phosphatidate + glycoprotein inositol. (Gene Ontology, GO_0004621)
nitrate reductase activity: MTARC1, MTARC2
  Catalysis of the reaction: nitrite + acceptor = nitrate + reduced acceptor. (Gene Ontology, GO_0008940)
[heparan sulfate]-glucosamine n-sulfotransferase activity: NDST1, NDST2, NDST3, NDST4
  Catalysis of the reaction: 3'-phosphoadenylyl sulfate + [heparan sulfate]-glucosamine = adenosine 3',5'-bisphosphate + [heparan sulfate]-N-sulfoglucosamine. (Gene Ontology, GO_0015016)
ctp:3'-cytidine-trna cytidylyltransferase activity: TRNT1
  Catalysis of the reaction: a tRNA with a 3' cytidine + CTP = a tRNA with a 3' CC end + diphosphate. (Gene Ontology, GO_0052928)
phospholipase d activity: GPLD1, HMOX1, PLD1, PLD2, PLD3, PLD4
  Catalysis of the reaction: a phosphatidylcholine + H2O = choline + a phosphatidate. (Gene Ontology, GO_0004630)
alpha-amylase activity: AMY2A, AMY2B
  Catalysis of the endohydrolysis of (1->4)-alpha-D-glucosidic linkages in polysaccharides containing three or more alpha-(1->4)-linked D-glucose units. (Gene Ontology, GO_0004556)
peptidylglycine monooxygenase activity: PAM
  Catalysis of the reaction: peptidyl-glycine + ascorbate + O2 = peptidyl(2-hydroxyglycine) + dehydroascorbate + H2O. (Gene Ontology, GO_0004504)
iodide peroxidase activity: IYD, TPO
  Catalysis of the reaction: iodide + hydrogen peroxide = iodine + 2 H2O. (Gene Ontology, GO_0004447)
histamine n-methyltransferase activity: HNMT
  Catalysis of the reaction: S-adenosyl-L-methionine(1+) + histamine = N(tau)-methylhistamine + S-adenosyl-L-homocysteine + H(+). (Gene Ontology, GO_0046539)
amidinotransferase activity: GATM
  Catalysis of the reversible transfer of an amidino group to an acceptor. (Gene Ontology, GO_0015067)
homocysteine desulfhydrase activity: CTH
  Catalysis of the reaction: L-homocysteine + H2O = sulfide + NH3 + 2-oxobutanoate. (Gene Ontology, GO_0047982)
gdp-mannose 4,6-dehydratase activity: GMDS
  Catalysis of the reaction: GDP-alpha-D-mannose = GDP-4-dehydro-6-deoxy-alpha-D-mannose + H(2)O. (Gene Ontology, GO_0008446)
